Organism: Homo sapiens
Source: Harmonizome dataset HMDB Metabolites of Enzymes
Set type: metabolite
Association: protein-metabolite associations by manual literature curation
Measurement: association by literature curation

Genes (62):
- A4GALT (alpha 1,4-galactosyltransferase (P1PK blood group))
- ABCA7 (ATP binding cassette subfamily A member 7)
- ACER1 (alkaline ceramidase 1)
- ACER2 (alkaline ceramidase 2)
- ASAH1 (N-acylsphingosine amidohydrolase 1)
- ASAH2 (N-acylsphingosine amidohydrolase 2)
- ASAH2B (N-acylsphingosine amidohydrolase 2B)
- B3GALNT1 (beta-1,3-N-acetylgalactosaminyltransferase 1 (Globoside blood group))
- B3GALT5 (beta-1,3-galactosyltransferase 5)
- B3GNT5 (UDP-GlcNAc:betaGal beta-1,3-N-acetylglucosaminyltransferase 5)
- CD1A (CD1a molecule)
- CD1B (CD1b molecule)
- CD1C (CD1c molecule)
- CD1D (CD1d molecule)
- CD1E (CD1e molecule)
- CERS1 (ceramide synthase 1)
- CERS5 (ceramide synthase 5)
- CERT1 (ceramide transporter 1)
- CPTP (ceramide-1-phosphate transfer protein)
- ENPP7 (ectonucleotide pyrophosphatase/phosphodiesterase 7)
- GALC (galactosylceramidase)
- GBA1 (glucosylceramidase beta 1)
- GBA2 (glucosylceramidase beta 2)
- GBGT1 (globoside alpha-1,3-N-acetylgalactosaminyltransferase 1 (FORS blood group))
- GLA (galactosidase alpha)
- GLTP (glycolipid transfer protein)
- GLTPD2 (glycolipid transfer protein domain containing 2)
- GM2A (ganglioside GM2 activator)
- GPAA1 (glycosylphosphatidylinositol anchor attachment 1)
- HEXA (hexosaminidase subunit alpha)
- HEXB (hexosaminidase subunit beta)
- KLRB1 (killer cell lectin like receptor B1)
- LBP (lipopolysaccharide binding protein)
- NPC2 (NPC intracellular cholesterol transporter 2)
- PIGA (phosphatidylinositol glycan anchor biosynthesis class A)
- PIGB (phosphatidylinositol glycan anchor biosynthesis class B)
- PIGC (phosphatidylinositol glycan anchor biosynthesis class C)
- PIGF (phosphatidylinositol glycan anchor biosynthesis class F)
- PIGG (phosphatidylinositol glycan anchor biosynthesis class G (EMM blood group))
- PIGH (phosphatidylinositol glycan anchor biosynthesis class H)
- PIGK (phosphatidylinositol glycan anchor biosynthesis class K)
- PIGL (phosphatidylinositol glycan anchor biosynthesis class L)
- PIGM (phosphatidylinositol glycan anchor biosynthesis class M)
- PIGN (phosphatidylinositol glycan anchor biosynthesis class N)
- PIGO (phosphatidylinositol glycan anchor biosynthesis class O)
- PIGP (phosphatidylinositol glycan anchor biosynthesis class P)
- PIGQ (phosphatidylinositol glycan anchor biosynthesis class Q)
- PIGS (phosphatidylinositol glycan anchor biosynthesis class S)
- PIGT (phosphatidylinositol glycan anchor biosynthesis class T)
- PIGU (phosphatidylinositol glycan anchor biosynthesis class U)
- PIGV (phosphatidylinositol glycan anchor biosynthesis class V)
- PIGW (phosphatidylinositol glycan anchor biosynthesis class W)
- PIGX (phosphatidylinositol glycan anchor biosynthesis class X)
- PIGY (phosphatidylinositol glycan anchor biosynthesis class Y)
- PIGZ (phosphatidylinositol glycan anchor biosynthesis class Z (Gwada blood group))
- PLEKHA8 (pleckstrin homology domain containing A8)
- PLEKHA8P1 (pleckstrin homology domain containing A8 pseudogene 1)
- SMPD1 (sphingomyelin phosphodiesterase 1)
- SMPD2 (sphingomyelin phosphodiesterase 2)
- SMPD3 (sphingomyelin phosphodiesterase 3)
- SMPD4 (sphingomyelin phosphodiesterase 4)
- UGCG (UDP-glucose ceramide glucosyltransferase)

Gene set: Trihexosylceramide (d18:1/24:1(15Z))
Link: http://www.hmdb.ca/metabolites/HMDB04883
